GO term: potassium channel activity
Species: Macaca mulatta
Database: Gene Ontology annotations
Description: Enables the energy-independent facilitated diffusion of a potassium ion through a transmembrane aqueous pore or channel.
Identifier: GO:0005267
Parent terms: is a monoatomic cation channel activity; is a potassium ion transmembrane transporter activity
Child terms with annotated genes: intracellular sodium-activated potassium channel activity (2); voltage-gated potassium channel activity (99); calcium-activated potassium channel activity (11); kainate selective glutamate receptor activity (5); potassium ion leak channel activity (15); mitochondrial ATP-gated potassium channel activity (1); chloride-activated potassium channel activity (1); mechanosensitive potassium channel activity (3)
Aspect: molecular function
Evidence codes: IBA biological aspect of ancestor; IEA electronic annotation

Genes annotated directly (1):
- ABCC9 (ATP binding cassette subfamily C member 9): contributes to, IBA; IEA

Genes annotated directly: enables, IEA (30):
- KCNK12 (potassium two pore domain channel subfamily K member 12)
- TMEM175 (transmembrane protein 175)
- KCNN3 (potassium calcium-activated channel subfamily N member 3)
- KCNK2 (potassium two pore domain channel subfamily K member 2)
- MCOLN1 (mucolipin TRP cation channel 1)
- MCOLN3 (mucolipin TRP cation channel 3)
- KCNK9 (potassium two pore domain channel subfamily K member 9)
- KCNK5 (potassium two pore domain channel subfamily K member 5)
- ABCC8 (ATP binding cassette subfamily C member 8)
- KCNQ2 (potassium voltage-gated channel subfamily Q member 2)
- KCNMB2 (potassium calcium-activated channel subfamily M regulatory beta subunit 2)
- KCNN4 (potassium calcium-activated channel subfamily N member 4)
- LRRC52 (leucine rich repeat containing 52)
- P2RX7 (purinergic receptor P2X 7)
- KCNK13 (potassium two pore domain channel subfamily K member 13)
- KCNQ3 (potassium voltage-gated channel subfamily Q member 3)
- KCNK7 (potassium two pore domain channel subfamily K member 7)
- KCNK16 (potassium two pore domain channel subfamily K member 16)
- KCNK17 (potassium two pore domain channel subfamily K member 17)
- KCNJ15 (potassium inwardly rectifying channel subfamily J member 15)
- KCNK4 (potassium two pore domain channel subfamily K member 4)
- KCNN2 (potassium calcium-activated channel subfamily N member 2)
- KCNK3 (potassium two pore domain channel subfamily K member 3)
- KCNK18 (potassium two pore domain channel subfamily K member 18)
- KCNK10 (potassium two pore domain channel subfamily K member 10)
- KCNJ1 (potassium inwardly rectifying channel subfamily J member 1)
- KCNK1 (potassium two pore domain channel subfamily K member 1)
- KCNK6 (potassium two pore domain channel subfamily K member 6)
- KCNJ10 (potassium inwardly rectifying channel subfamily J member 10)
- TRPM5 (transient receptor potential cation channel subfamily M member 5)

Genes annotated directly: enables, IBA; IEA (4):
- KCNU1 (potassium calcium-activated channel subfamily U member 1)
- TMEM38B (transmembrane protein 38B)
- PKD2 (polycystin 2, transient receptor potential cation channel)
- TMEM38A (transmembrane protein 38A)

Further genes annotated to more specific terms (85):
CCDC51, CNGA2, CNGA4, GRIK1, GRIK2, GRIK3, GRIK4, GRIK5, HCN1, HCN2, HCN3, HCN4, KCNA1, KCNA10, KCNA2, KCNA3, KCNA4, KCNA5, KCNA6, KCNA7, KCNAB1, KCNAB2, KCNAB3, KCNB1, KCNB2,
KCNC1, KCNC2, KCNC3, KCNC4, KCND1, KCND2, KCND3, KCNE3, KCNE4, KCNE5, KCNF1, KCNG1, KCNG2, KCNG3, KCNG4, KCNH1, KCNH2, KCNH3, KCNH4, KCNH5, KCNH6, KCNH7, KCNH8, KCNIP2, KCNJ11,
KCNJ12, KCNJ13, KCNJ14, KCNJ16, KCNJ2, KCNJ3, KCNJ4, KCNJ5, KCNJ6, KCNJ8, KCNJ9, KCNMA1, KCNMB1, KCNMB3, KCNMB4, KCNN1, KCNQ1, KCNQ4, KCNQ5, KCNS1, KCNS2, KCNS3, KCNT1, KCNT2, KCNV1,
KCNV2, LRRC26, LRRC38, LRRC55, MRPS6, PKD2L1, SCN2B, SNAP25, TMEM43, TRAPPC1
